PUS3 (Homo sapiens): relations recorded in curated interaction databases

PUS3 interacts with ARL8B (BioGRID) [PMID 35844135]; HNF4A (BIND) [PMID 14988562]; MAD2L1 (BioGRID) [PMID 33961781]; MAP2K4 (IntAct/BioGRID) [PMID 32707033]; PAK5 (IntAct/BioGRID) [PMID 32707033]; PDZK1 (IntAct) [PMID 29144123, 30126976]; PEA15 (BioGRID) [PMID 24710276]; PRKAB2 (IntAct/BioGRID) [PMID 32707033].